# ion homeostasis

Organism: Mus musculus
Source: miEAA, miRPathDB GO Biological process mature

microRNAs (6):
mmu-miR-27a-5p mmu-miR-3073a-3p mmu-miR-3074-1-3p mmu-miR-466b-5p mmu-miR-466c-5p mmu-miR-466o-5p
